Set: ibuprofen TTD 00008500
Species: Homo sapiens
Database: Enrichr library DSigDB
Set type: genes related to a drug: targets, kinase assay hits, perturbation signatures and literature links
Resource: http://tanlab.ucdenver.edu/DSigDB/DSigDBv1.0/

Genes (11):
CYP1A2, CYP3A4, ESR1, CYP2C9, CYP2D6, PTGS2, CYP2C19, CXCL8, CXCR1, PTGS1, CXCR2
